Organism: Homo sapiens
Source: Harmonizome dataset TargetScan Predicted Conserved microRNA Targets
Set type: microRNA
Association: target gene-microRNA associations predicted using conserved miRNA seed sequences
Measurement: association by computational motif search

Genes (869):
MAL2, SP3, CSNK2A1, RAVER1, CBLL1, CCNA2, PSPC1, HIRA, ZDHHC22, TIMP3, PPARA, SOX21, DLG2, GRIK3, NUDT21, SGIP1, DPY19L1, SMC6, TBC1D14, GLIS1, UBXN2B, PARD6G, ZNF618, PIP5K1A, ABTB2,
SMAD1, RABGAP1, RNF185, NAA35, DUSP8, PTGER4, TCEAL9, TMEM87A, PJA1, TASOR2, CRISPLD1, FAM177A1, REPIN1, WNT3A, RPL37, THRAP3, ATG4C, GGNBP2, PGRMC1, ANGEL2, TMEM109, ZBTB21, F8, USP47, CHN2,
RGMA, SSR1, CEP57L1, PABPC4, CDC14B, GNB2, ATAD1, CPNE4, FAM124B, FRAT1, SORCS3, FAM162B, KIAA0319, FBXW2, FBXO48, ZNF385C, PPP4R2, ZC3H14, GFM1, CPT2, NRCAM, YPEL1, NSMAF, ENY2, ZBTB43,
DSTYK, FBXO41, ERI1, PPARGC1A, CADM4, TRAF3, SACK1D, PAPSS1, ARAP3, GRM5, ERP27, ANP32E, RBMS3, UBE2G1, FRMD5, ZDHHC9, KRCC1, TBC1D22B, RETREG2, SH3BP5L, HIPK1, CYLD, NCAM2, GPR82, LRRFIP2,
AK1, ARF4, NIPBL, TRAM2, TMEM263, MACF1, SCAF11, SRRM2, RPE65, PSD3, CHD4, JAG1, ANKRD44, CDK17, PPP1R10, RFX5, GEN1, SRSF1, USP46, CBX5, CDC42BPA, FFAR4, ST6GAL2, KDM2A, RUMY1,
FYB2, DCUN1D4, ATP6V0A2, LRP4, TAF11, PTBP3, JUP, PHF19, MYO16, TLE5, GABRB1, HPN, PALM2AKAP2, MBNL1, PIM2, MIMS2, SLC7A11, TRAF7, CA13, ROR2, CSMD2, LMNA, CYCS, SIX4, COBLL1,
MPC1, JARID2, ING3, OSGEP, RBM4, MARCHF1, ZNRF3, AJUBA, E2F1, PPFIA4, STK38L, DNAL4, RUMY2, ADCY6, COG6, RBM14-RBM4, PRDM1, USP24, FAM168A, HNRNPC, MNX1, YME1L1, MYCBP, H2AZ1, ZCCHC17,
TENM1, MITF, LOXL1, DRAP1, ZMYM2, RBMXL1, BCL9L, CSTF3, MSI1, VAPA, TXLNG, CCNYL1, ARHGAP20, SLC71A2, KLHDC10, C1orf21, ENOX2, ZBTB39, ZFHX4, CHD5, BMP3, PBX1, RBM17, PGM2L1, NDUFAF4,
TEF, SRCIN1, ETNK2, TMEM35A, TMX3, UTP15, SF3B3, PUM1, RGS7BP, ANKRD28, TGFA, LTN1, TBX3, CNTN2, ARL2BP, UGDH, PDXDC1, PTCHD1, PPP1CB, ATP1B4, CYP26B1, TUT7, ARHGAP35, ENAH, FOXO1,
MCAM, SWAP70, CCND2, MYEF2, KBTBD6, FOXN3, FBXO21, DPYSL2, STYX, LSMEM2, CNTRL, SIPA1L3, ALG2, CHIC1, MAPK1IP1L, SSBP2, GORAB, SAMD5, FUNDC2, CALN1, TWSG1, IDE, TBC1D10A, PCLO, CSNK2B,
VASN, C12orf75, MORF4L2, CDK5R1, RBCK1, PIM1, TAB2, CARF, XKR9, JADE2, GLCE, ATP10B, KRAS, CISD3, STK40, AFG3L2, PRDM16, SERBP1, AMOTL1, TMEM45A, LANCL2, DLD, LCLAT1, RAB11B, PSMD1,
AGPAT1, GRM4, TTC33, PLA2R1, DNMT3B, ALDH1A2, GMEB1, RTN1, RBM12, TNFSF15, PTGER2, MARCKSL1, JUND, HOXC8, MMRN1, ALG13, MAP4K4, VAV2, CEP120, ZNF436, HNRNPD, HSPE1-MOB4, EXD2, MOB4, SDCBP,
WDR35, ROBO1, IER5, SOCS4, ANKS1A, FKBP5, TMEM158, WWTR1, WDR43, CCDC62, TBX15, DPP10, USP16, KAT2B, FYTTD1, DMD, NPNT, MIDEAS, TLCD4, CEBPA, UBL3, FMNL2, HS2ST1, FBXO22, TRIM28,
RBMS2, PRKD3, NPTXR, LINC02694, TADA3, DNAJC10, MAFB, NUAK1, KLHL14, EFNB2, TM4SF20, MMP7, CBLN4, TLCD3A, CNOT2, ITPRIPL2, SCUBE2, SMARCC1, PGAP1, SENP6, CDK14, GDAP2, ABHD15, RBBP4, ZSWIM6,
EEF1AKMT2, SETBP1, AGO2, XPR1, NEDD9, EMSY, IRX2, ZCCHC8, CEP57, R3HDM2, KCNIP4, GRIA2, ATF7IP2, YAF2, HAS3, EPN2, HNRNPA3, ARHGAP29, MYCT1, ADISSP, RICTOR, SIRAL1, AP1S2, BACH2, SLC22A23,
AFF4, PPP1R9A, OSGIN2, LBH, RSKR, RIMKLA, POU3F1, TRPM7, GRIN3A, COLGALT1, RPL22, SHOC2, ANKRD17, CWC27, TTYH2, TNFRSF19, DYNLT5, ZBTB44, B3GALNT2, WNT4, GATAD2B, CAPN7, VGLL3, VASP, YWHAZ,
EPB41L3, SELENOI, ARID2, EIF4H, NR3C1, EYA2, FSIP1, MAB21L1, KDM7A, MYOG, COX20, DOCK1, STX16, DDX6, RNF44, NUCKS1, MID1, TTC28, RNF138, ST8SIA2, ZNF746, TSN, HUWE1, ASCL1, TOX,
PPP3R1, HIP1, BLOC1S2, ST6GALNAC6, RTF1, C5orf63, PDS5A, YWHAE, EHF, STX7, PRPF40A, INTS13, GRAMD2B, HOMEZ, SOX11, RIPOR1, EIF4E3, CCDC88A, DAP3, NDFIP1, SMAD5, CELF1, RAF1, OTX2, PLXNA2,
TSPAN18, ARF1, PITPNM3, ATP13A3, RASSF3, SMARCA2, RIMS2, JMJD1C, FUBP3, PLXNA4, PPP1R21, NDUFS1, ZEB2, ATP2B1, ENTPD4, PTPN11, CYFIP2, CBFA2T2, LAMP2, EPB41L4B, CALR, PSMB2, TSHZ1, GRK2, MAP3K3,
TPM3, CA5B, MARCHF7, MCMBP, ABHD2, RACGAP1, PI4KB, KLF8, PAPOLG, ROCK1, SMG6, ACSL1, GRK3, CREBBP, NAT14, HSDL1, UTP11, ETV5, CDC42BPB, DDOST, WWC3, SHISAL1, FCRLB, SART3, YBX3,
MACIR, SYT6, POLK, DLX3, LIN28A, MDGA2, ZFP36L1, BAHCC1, RALGPS1, MAP2K7, CASP3, SF1, EIF5A2, PCBP1, SLC2A1, PDIA3, IGFBP5, ADGRA2, ZMYND11, SLC7A14, SPRY3, SNX32, SLITRK2, ABI3BP, DESI1,
HNRNPUL2, TVP23C, ARGLU1, DENND11, SMAD2, SH2D4B, COX15, CRK, TMED10, SUFU, GPR3, RUNX1, GPR85, BCR, SETD7, TLE1, ACVR1C, TNRC6B, MEAF6, MAP10, RYBP, HNRNPA1, LLGL2, MAP7, LYPLA2,
MYO10, PRRG1, DMBX1, BCORL1, FBXO45, C2CD2, PCBP2, AREL1, ZC3HAV1, SLC7A8, EIF4G2, PAX6, UBE2B, MCUR1, CAP1, SINHCAF, TAOK1, TEAD3, LHX1, VCF1, TSPAN3, PPP1R12A, PIM3, CDH8, ZDHHC21,
DCBLD2, EXTL3, ARID1A, H3-3B, TCEA1, RARA, ATXN7L3, MARCKS, ROBO2, TMEM127, RAB39B, POGLUT1, TMEM209, CLDN1, BORCS6, PRKAB2, SMOC1, ELOC, UST, UBP1, TRAPPC8, SUSD6, KPNA1, PAPOLB, TGFBR3,
CBX7, PDE5A, MTMR9, PRKAR2B, ARHGAP26, NPLOC4, CCR1, TM2D2, ZNF385A, RNFT2, DCAF5, FKBP1A, TMOD1, PRKCE, DNAJB1, NIPSNAP2, PHKB, CENPB, SRSF10, FLT1, AGFG1, GLG1, SLC5A3, RPRD1B, NFATC2IP,
RBM7, KLHL21, AKIRIN2, ATP2B2, IVD, ADAMTS17, PCGF2, YES1, DUSP4, LPIN1, IGF2BP2, ZFAND5, KPNA3, PRPF38A, EGR3, CPT1A, STK24, OGT, ZCCHC14, SLC38A1, KCNJ18, DUSP18, SGSM2, HEG1, TPGS2,
MKNK1, ANKRD52, SPOCK1, ANKRD45, PJA2, ATP6V0B, ASH1L, CSRNP2, RNF38, N4BP1, DTX4, MAPK1, APBB2, SOBP, NEXMIF, INPP5A, KPNA6, PPM1E, ARNT, DPF1, PPP2R2A, TRUB1, AHCYL2, PRRG4, TP53INP1,
NDUFAF5, NEURL1B, TTC14, TRERF1, TXNRD1, PDZD4, WDR82, PPP1R15B, RGMB, TSC1, EFHD2, ZDHHC18, ORC4, GREM2, PITX1, DLG4, PIGN, KDR, WNT5A, SPAG9, CACNA1C, RNF2, GABPB1, PLEKHG7, PSD2,
ZBTB18, VANGL1, PLPPR4, CELF4, FAM81A, SLC30A3, SLC30A4, HMGN2, APPBP2, CLDN11, FRMD4A, RNASEL, TMEM33, KMT5A, FAM120A, SETD1B, KCNJ12, SLAIN2, CHRM1, WIPF2, NRF1, TADA2B, SZRD1, CDON, RPRD2,
MET, MATR3, NFIB, KPNA4, MPRIP, GNAZ, TMEM260, SLC17A7, GRIA4, ANKFY1, FURIN, PPP1R8, LARP4, ARRB1, TBL1X, ZNRF1, ELAVL3, RAB11A, ZNF236, UBR1, ULK2, ANTXR1, RALGPS2, PTPRS, METTL8,
HNRNPU, HMGB1, SRD5A2, PTPN21, SHB, DACH1, INHBE, NECTIN1, KLF6, SCARF2, SEPTIN3, ZBTB34, BICD2, RCAN2, PDSS2, ADAT2, PRTG, NKIRAS2, KLHL6, TNRC6C, SLC35E1, DDHD1, NCOA3, SNTB2, IPO7,
IRF6, TMTC1, SLC35F1, CTDSPL2, MAP3K2, AGPS, AKAP12, BRWD3, DIRAS2, SH3GLB1, BMPR2, PCGF3, UBR2, IL17RD, FOXP2, GDNF, WBP1L, GNB4, BCL2, CELF3, KCNJ2, ZC3H12B, RNF141, DLC1, LRATD1,
HIPK2, ZCCHC3, RAB2A, NKD1, DPH3, ONECUT2, SF3A1, PPP1R3B, RAB31, THRB, STXBP5L, QKI, BBX, FBXO33, BPNT2, NFAT5, AFF2, IL21R, DNM3, RAB6A, BCL2L2, SHANK2, REPS2, NUFIP2, FOXE1,
BCL11B, LRAT, MTDH, ATXN1L, DCAF7, NHS, PURB, TBC1D13, REEP3, TFCP2L1, ZNF704, CNOT6L, JMY, TECPR2, STRBP, CREB5, MFAP3L, POU2F1, GRM6, RAB3IP, ADIPOQ, AAK1, TBL1XR1, PCYOX1, EPB41L1,
PTGR3, KCMF1, SLC31A1, FUT9, ZC3H12C, TMCC3, BCLAF3, OTUD3, IKZF1, MTMR6, RTL10, FBXL20, CMTM4, CDS2, ZCCHC24, TET2, TET3, UBFD1, ABL2

Gene list: hsa-miR-548aa
Link: http://www.targetscan.org/cgi-bin/targetscan/vert_70/targetscan.cgi?mirg=hsa-miR-548aa
